# JHU-022

Organism: Homo sapiens
Source: Enrichr library DepMap WG CRISPR Screens Sanger CellLines 2019
Set type: genes whose CRISPR knockout reduces the fitness of a cancer cell line
Resource: https://depmap.org/

Genes (303):
ACTB, ADAM21, ADAR, AGAP6, AIFM1, ALG5, ANGPTL5, AP1S2, ARHGEF2, ARHGEF7, ARPC1A, ASNSD1, ATP5F1B, ATP5F1C, ATP5MGL, ATP5PB, ATP5PD, ATP5PF, ATP5PO, BAMBI, BARD1, BIRC6, BMI1, BOLA3, BRD7,
BTF3L4, BUD13, C12orf75, C2orf76, C9orf78, CAB39, CCDC12, CCIN, CDK2, CDK6, CELSR2, CENATAC, CEP192, CFAP20, CFL1, CLCC1, CLPX, CMC1, CNGA1, COPS3, COQ4, COX20, COX6B1, CRLS1, CROCC,
CSK, CSTF1, CUL2, CYCS, CYFIP1, DCTN4, DDX3X, DDX55, DEFB4A, DNAAF10, DNAJA1, DNAJC19, DNM1L, DNMT1, DROSHA, DSEL, EFR3A, EIF2B1, EIF3L, EIF4E2, EIF4G2, ELOF1, ELP2, ELP5, ETFRF1,
EXTL3, F8A3, FAM133B, FAM25A, FAM91A1, FAR2, FASTKD5, FBXO42, FDPS, FECH, FEN1, FIS1, FXN, GAR1, GFPT1, GINM1, GLIPR1, GMNN, GOLT1B, GTF2H2, GTF2H3, H2BC12, H2BC17, HEPN1, HIGD1A,
HIKESHI, HMGB3, HSBP1, HSCB, HSF2, HSP90B1, HUS1, HUWE1, HYOU1, IDH3A, IDI1, IMPDH2, INTS10, INTS12, IPO7, KANSL1, KIF22, KLF5, KRT86, KRTAP4-7, KRTAP5-3, LAMTOR4, LAMTOR5, LCE2B, LETMD1,
LRPPRC, MAGED4, MAP1LC3B, MARS2, MBTPS2, MCPH1, MED1, MED29, MIS18A, MIX23, MLST8, MMP27, MOB4, MPHOSPH8, MRGBP, MRPL10, MRPL17, MRPL19, MRPL20, MRPL23, MRPL24, MRPL27, MRPL28, MRPL30, MRPL37,
MRPL39, MRPL4, MRPL41, MRPL42, MRPL45, MRPL54, MRPL55, MRPL58, MRPS11, MRPS12, MRPS18C, MRPS25, MRPS26, MRPS27, MRPS31, MRPS33, MRPS34, MRPS35, MSANTD4, MTAP, MTPAP, MTRF1L, MYH9, NAA25, NACA,
NAE1, NBAS, NDC1, NDUFA6, NDUFAB1, NDUFAF4, NDUFAF5, NDUFB1, NDUFB10, NDUFB6, NDUFC1, NDUFC2, NDUFS2, NDUFS5, NDUFS8, NFE2L2, NFYB, NIT2, NKAIN2, NKAPD1, NOC4L, NRBF2, NSMCE2, NSMCE3, NSMCE4A,
NT5C3A, NUP35, NXT1, OIP5, OLA1, ORC5, PAF1, PAK2, PAPOLA, PARL, PAXBP1, PDCL2, PDS5A, PDSS1, PEX1, PFN1, PGAM1, PHGR1, PLAC1, POLR2M, POLRMT, POTEG, PPAN-P2RY11, PPCS, PPP1R15B,
PRRC2A, PSMD8, PSMG2, PTCD3, PTP4A1, RAB11FIP2, RABL3, RAD9A, RAD9B, RAP1B, RARS2, RBM10, RFC1, RGPD1, RGPD2, RGS13, RNF168, RNF4, RPAIN, RPN1, RPP25L, RRAGA, RRAGC, RRP36, RSPH9,
RTEL1, SARS2, SCAP, SEC63, SFSWAP, SLC4A7, SMG7, SOD2, SRP72, SSBP1, SSX5, STEEP1, SUMO2, SVBP, TBL1XR1, TFAM, TFB2M, TFDP1, THG1L, TIMM17A, TIMM23, TOE1, TP63, TRAIP, TRIM48,
TRMT11, TUFM, UBA3, UBA6, UBE2N, UBE2W, UQCR10, UQCRC1, UQCRC2, UROD, USP7, WBP1, WDR46, WNK1, XAGE3, YAP1, YME1L1, YPEL5, YWHAZ, ZBTB41, ZC3H13, ZNF143, ZNF236, ZNF273, ZNF431,
ZNF486, ZNF705D, ZRANB2
